# open-angle glaucoma

Organism: Saccharomyces cerevisiae S288C
Source: Alliance of Genome Resources disease annotations
Evidence codes: IEA electronic annotation

A glaucoma characterized by optic nerve damage resulting in progressive loss of visual field and increased pressure in the eye due to trabecular blockage.

Associated genes (2):
- MET12 (methylenetetrahydrofolate reductase (NAD(P)H) MET12): implicated via orthology, IEA based on MTHFR (Hsa)
- MET13 (methylenetetrahydrofolate reductase (NAD(P)H) MET13): implicated via orthology, IEA based on MTHFR (Hsa)

Further genes annotated to more specific terms (9):
- HSP60 (chaperone ATPase HSP60)
- SOD2 (superoxide dismutase SOD2)
- GTT2 (glutathione transferase GTT2)
- SOD1 (superoxide dismutase SOD1)
- FKH1 (forkhead family transcription factor FKH1)
- MGM1 (dynamin-related GTPase MGM1)
- UTP21 (rRNA-processing protein UTP21)
- GLN1 (glutamate--ammonia ligase)
- OGG1 (8-oxoguanine glycosylase OGG1)

Identifier: DOID:1067
Synonyms: compensated glaucoma; compensative glaucoma; glaucoma simplex; Open Angle Glaucomas; simple glaucoma; wide-angle glaucoma
Parent terms: is a glaucoma
Child terms with annotated genes: primary open angle glaucoma (6); hydrophthalmos (1); low tension glaucoma (2)
